Organism: Dictyostelium discoideum
Source: Gene Ontology annotations
Aspect: biological process
Evidence codes: IEA electronic annotation

Genes annotated directly (1):
- rbsk: involved in, IEA

GO term: D-ribose catabolic process
The chemical reactions and pathways resulting in the breakdown of D-ribose (ribo-pentose).
Identifier: GO:0019303
Synonyms: D-ribose breakdown; D-ribose catabolism; D-ribose degradation
Parent terms: is a D-ribose metabolic process; is a pentose catabolic process
